Organism: Homo sapiens
Source: Harmonizome dataset GO Biological Process Annotations 2025
Set type: biological process
Association: gene-biological process associations from curated gene annotations
Measurement: association by literature curation

Genes (20):
CTSL, STT3B, EDEM2, GLB1, FBXO6, FBXO2, FBXO27, EDEM1, MAN1B1, NEU2, OGA, MANBA, MMP12, EDEM3, NGLY1, NCCRP1, FBXO17, NEU4, ADAMTS12, FBXO44

Gene set: glycoprotein catabolic process
The chemical reactions and pathways resulting in the breakdown of glycoproteins, any protein that contains covalently bound glycose (i.e. monosaccharide) residues; the glycose occurs most commonly as oligosaccharide or fairly small polysaccharide but occasionally as monosaccharide. (Gene Ontology, GO_0006516)
Link: http://amigo.geneontology.org/amigo/term/GO:0006516
